# T-B+ severe combined immunodeficiency due to IL-7Ralpha deficiency

Organism: Homo sapiens
Source: GenCC gene-disease validity submissions

Genes (1):
- IL7R (interleukin 7 receptor): supportive (autosomal recessive, Orphanet)

Identifier: MONDO:0015701
